microRNA set: endomembrane system organization (GO:0010256)
Species: Mus musculus
Database: miEAA, GO Annotations indirect mature

microRNAs (1):
mmu-miR-541-5p
